Organism: Homo sapiens
Source: TISSUES (Jensen lab), knowledge channel; confidence from 1 to 5
Aspect: BrendaTissueOBO

Genes annotated directly: confidence 4, UniProtKB-RC (3928):
CPAMD8 GJA5 C4orf46 NOTCH2NLA ADPRM AUTS2 TTC14 ASPN CYB5R2 PLPP3 SUN2 ZNF84 LPCAT2 ARPC4-TTLL3 LAMTOR5 DYNC1LI2 EDEM3 SH2D3A WDHD1 IDH3G ERVFRD-1 LEP RFC3 NPS SPINT2
PPID GPCPD1 DPF3 METTL5 TRPC4 BMPER WRN D2HGDH AKAP17A GCK NPR1 ANO6 PSMB3 HSD11B2 RMP64 BTF3 OVOL2 DENND1A PAAF1 DCXR TREML2 WBP11 STAR SLC4A9 DLX4
ZMYM4 CXCL14 ACAP2 NCKIPSD CABIN1 NDRG1 SREBF1 PSG3 RAB1A POF1B RSPO3 CEACAM19 SOX10 TNFRSF21 LIPG PDCD6IP PNPLA8 PRTFDC1 KRT18 APEX1 SLC7A4 RAD18 FBXO25 SERPINB8 SPOP
ZCCHC7 MXRA8 CSTF2T NMI MAT2B TMEM139 SPOCK3 ZNF581 LSM5 TWF2 MYBBP1A PPIG MYH7B ZNF592 VAMP7 CPPED1 EDARADD SLC29A1 PPOX PLAGL2 MECP2 LCP1 BRF2 CPD ABRAXAS1
PLIN3 PFN1 MMP7 SNX2 FERMT2 CMA1 ACKR3 TMEM86B PAPPA H3-4 CRABP2 PPP1CC FMO5 ESRP1 RRM1 PPP2R5D UCN SULT2B1 PBX2 NKIRAS1 ZNF395 TRIM43 LAMC3 RUSF1 SIX4
MORN3 SIMC1 FYCO1 STK17A RABAC1 AJUBA STUB1 IGFBP6 SH3BP5 NUMA1 FGD6 SCARB2 ZNF777 CENPO EPC2 ZC3H4 ADGRG7 FOXJ2 OSBPL1A PGK1 PKIB UACA ALKBH4 MAPKAPK5 H4C13
ZNF354C HSD3B1 SENP7 ALPP PPP2R3C WDR11 TTC5 RIC1 OAT RNF17 PSMD3 SHARPIN ORMDL1 TNKS2 ASB3 SARS1 SYNE1 ZGRF1 POP4 GLUD1 ZDHHC24 FNDC3A TIMM9 EFTUD2 CCNC
FGF3 GBP4 ZNF569 GOLGA2 CARHSP1 ARHGAP35 STAU1 MTERF1 MED10 PDE8A PHF3 ZC3H7A CREBZF CTBS ACP2 PCLO ZNF449 NPY4R DDX20 CASKIN2 S100P ADAMTS18 OSBP2 COX4I2 EGFLAM
ATP6V1D COX4I1 PECR GMPR CERT1 MYADM RALGAPA1 CXCL9 SNX27 CRNKL1 TGFBR2 GPR87 KCNJ11 MYSM1 SLC35B2 CTNNB1 FOXRED2 NCOA2 ANKS6 HECTD4 SMC1A ZNF654 SLC7A7 DKK1 FETUB
XXYLT1 FN1 GPR82 RAD23A PGF GALNT18 FAM171B TMEM168 ESAM ETAA1 TMC5 KLC3 SRSF10 SRRM2 CREG1 ZNF266 PROX1 MT-CO2 RPS28 DYRK2 DLX6 ISY1-RAB43 TBC1D3 HEBP2 POLM
HEY1 COBL SCCPDH MUM1 TMEM258 TCF15 TRMT61A KLHL42 HPS5 NYNRIN HSPB1 SENP1 VDR PDXDC1 FUT8 PGM1 CLOCK MUC20 SYNJ1 STK38 YRDC PITX1 NEK2 GANC HECA
CRK GDF5 ZNG1A H2BC13 CEP57 MYLIP ZCRB1 CASP5 INTS11 DGKE UTP14A AADACL2 RPS7 NR1D1 DISP1 H0YGG7_HUMAN CMKLR1 RAN SSX2B TFDP2 PSG2 CA5A UBA52 GABARAPL2 HOXB4
PYCR1 TPST2 PGGT1B USP15 DHX32 CST3 SERPINB6 ST3GAL1 ATP5F1C DIP2A RGS12 VWF CEBPG NRDC EIF3B ZNF500 PFDN5 BUB1B ITGBL1 DNAJB6 DIP2C LIF TRAM2 C2orf42 STARD3
NANS COL5A1 SLC4A7 TSEN2 OSCP1 HGF LARP4 XPOT EIF2AK1 SGPP1 RO60 NIPBL IQSEC1 MCTP2 SPINT1 WNT10B SMG1 UXS1 RPS16 MAP2 SSH3 CCDC97 LTN1 AHCY SPDL1
ZNF613 PERP C1D TEAD2 CISH YEATS2 DDX21 SMTN TLR7 EMC6 RNF138 ABLIM1 AEBP2 TRIM52 TSPYL2 NMNAT1 RARS2 PHLDA3 ADCK1 CNOT10 BABAM1 RIN3 ZRANB1 CHURC1-FNTB UIMC1
GET4 AFTPH STON1 SLC40A1 I6L893_HUMAN DCLRE1B ZNF26 NOTUM TIGAR PLAGL1 CBX3 FREM2 RPE TNFSF12 SMN2 GALNT7 TOR2A NT5E MED15 SART3 UPK3B RSBN1 KYAT3 DLK1 LRRC40
ELL BOC GCSH P2RY13 MSC ELP2 DUSP9 CNKSR1 PPP4R3B CMAS NRF1 RNASE11 SLC35A3 CORO1B RALY MMADHC RPS27A UBXN4 CSN2 SLC25A3 MTBP WDR73 IGF1R SLC52A3 AMOTL2
CRBN RARB DDX19A YME1L1 PSIP1 PCP4 TAAR1 ASCC1 INPP5B HERPUD1 THPO RANBP3 PLK1 SLC5A3 SLC7A8 USP9X HACL2 DEGS1 UBAC2 TMCO1 CBX5 FMOD EHD2 ARHGAP4 NR3C1
RPL6 SOCS3 CLTC UBTF OLR1 FBN2 KCTD12 CUX1 RBM3 NEIL2 LHX4 CGB8 GMNN ANAPC4 RAP2C NAAA PLOD1 FAU YY1AP1 IL33R FGFR2 ROBO1 SAAL1 MKLN1 COG4
GDI2 VPS13A NEDD9 RPS8 GNB4 ACOXL MED23 THSD4 SNRNP40 BLVRA NCCRP1 PCSK2 YWHAQ RNF144B UBA2 FCN3 PPP4R3A HOXB7 PPP4R1 PTGER2 B3GAT3 KLHL31 TRMT1 NANOG CTPS2
GUSB PNMA2 RAB21 PHACTR3 ARMCX2 ZBTB40 TES SMOX AGFG1 PSPC1 LAMTOR3 EXO1 ALG2 DDX56 TACSTD2 ZNF335 H4C11 HNRNPC CMTM7 ZNF134 NOA1 GTF3C3 RIC3 CMTR2 PHC3
PKP3 CCND2 FBL BRD7 PPP1R12C DIMT1 TMEM119 FSAF1 STX16 SH2D3C PSMB5 USP30 SPTLC3 NDOR1 RAD52 CCNDBP1 NCAPD2 RACGAP1 HLCS GJA9 CGB7 ASXL2 ZNF322 KLHL8 PRPH
PRLR OSR2 DCPH1 SLC30A5 PHLDB1 KRTAP1-5 AARS1 TEK PGAP3 H4C8 AMD1 ADCY4 PELI1 HMG20B ELOVL6 TCEAL4 CD209 DUSP5 H4C3 RAB13 ARPC1B NKIRAS2 VPS4B TMEM35A SERPINB2
ERCC6L2 NFE2L3 ENO1 FN3KRP EDNRB KDELR1 COLEC12 CXCR2 MED9 RANBP10 PRSS23 REV1 DNAJA1 SLC26A2 HPS3 FLNB L3MBTL3 EIF3D SVEP1 PSMD14 PPL DHX29 CHD7 P2RY6 RFC1
MEFV PHYHD1 KBTBD8 ZDHHC20 UBASH3A ISM2 CAPN15 UNC45A HSPBP1 CORO6 GYG1 AP4S1 TFB2M IDH3B PTGFR GFER AOC3 HTR1B LRPPRC NOTCH4 PDE6D NUP107 VASN LAMA2 CATSPERB
COX15 ENOPH1 USP1 PBLD MKRN1 HIC2 ATP6V0A1 ZNFX1 TMEM192 PPP2CA MAPK14 KDM4A UMODL1 UBE2H TP53 B4GALT4 DNASE1 CDKN1B FRZB ARHGEF10L PCGF2 RORA EEF1D PHF21A CTDSP1
SLC25A32 NIN BEND5 HMGA1 WTAP RGS2 SERINC3 SLIT2 RHOD COQ7 MSLN SELENOW POLR3B OVOL1 CRISP3 EIF2S2 DCTN2 TXN2 SIRPA MTCL2 PAK1 DMTF1 TAC3 DLX5 TMEM41A
B4GALT1 CLEC3B ZXDC IRAK1 NUBP2 SON PAX4 CALM3 TINF2 ZNF48 MXRA5 VAMP1 SMC3 FBXO3 ADGRA2 RPL35A SIRPG POMGNT1 ARRDC4 PTPRE TBC1D20 STAT3 TMEM115 GHRL CHTF18
MSTO1 SLC9A8 TRIM51 ATF4 FOXO3 TFCP2L1 ARHGAP6 XBP1 CGB3 TNFSF10 LEFTY2 BRCC3 CDIPT ZNF12 EHHADH TMEM184C IGDCC3 EIF4A3 MNS1 TBC1D4 MTUS1 CTTNBP2 POLR3E CDK5RAP3 MYO9B
GNAQ ITLN1 BET1 NAIF1 HNRNPA0 TRUB2 EIF5A IL6ST PFKFB3 OGFOD2 DACT1 ABI2 UGDH DST TMEM59 BTN3A2 FASTKD2 TRMT2B SPP1 ICAM4 BCL6B MIPOL1 SYNCRIP TFPI2 CREB5
TLR9 SOX11 LRRFIP2 SLC23A2 ZFHX3 ZNF572 CXCR1 AHNAK TUSC2 CAAP1 ADAM10 CSF2RA METTL3 NEK3 CCDC107 SOS2 IPO9 SOCS4 CSNK1D SIRPB1 EXOSC2 IMP4 GBA1 FAM120A AMELX
TSKU CALM1 TNRC18 THSD1 EPRS1 LAMA5 SLX1A FEM1A YWHAZ EXOC7 PSG8 DACT2 MRPL37 FGF5 TM2D2 GCGR ESRP2 SMARCA5 RAD54L2 MADCAM1 FMR1 TCEAL1 EPHB3 RAB1B SLC16A5
SNIP1 SCAMP3 SOX15 KDM2A C2orf15 PHLPP1 ZRANB2 LGALS1 TMEM25 CREBBP RPS6KB1 H3BMM0_HUMAN CALCA SUMO1 PELP1 GJB7 SLC25A26 GTF2F2 LYSET SP140 PRKAG2 TTF1 ARMC10 H2AC12 PAF1
TUBA1B MAGED2 GMPS KRT7 EIF2AK2 SOX6 GRIK3 NDUFA5 SELPLG CDH5 NUFIP2 FXYD6 PARD6B PGA4 HK1 FARP1 UBQLN1 CCDC91 NPAT CDKAL1 BSPRY LPAR6 RNF20 ITPRID2 SLC12A9
DAGLB DSCC1 DSC2 SPHK2 ST6GALNAC3 VWA1 ZNF35 ITGB8 CNNM2 SNX14 ZNF607 ZYX PNMT SLC49A4 VPS18 IFFO1 ZBTB44 LIMA1 SPTLC1 BRCA1 CTAG2 B4GALT7 RNLS TOM1L1 KLF11
ABHD17C ZCCHC17 CBX8 MBOAT2 SGCB PARD3 PABPC4 ALAS2 CPOX RANBP6 HSD17B7 GOLGA4 TCF21 PHF1 PIK3R2 H4C1 C8orf44 LMBR1 SLC9A1 GPRC5B CALCRL TGOLN2 CDC14B TFG RAB28
ARL8B TMEM74B CNTN2 CHEK1 PAXBP1 TBC1D1 CHRAC1 EOGT TBC1D15 ARL5B TCF19 TMA16 SENP8 SLC25A23 NDFIP1 UBE2D3 INPP5E RAD23B NOC2L TIMP3 HTR2C TRIM6 ABHD14B VPS35 MEF2B
NBN HPGD DPP4 PLEKHH2 SPON2 ARL1 ORMDL3 ZNF235 MLF2 COPS6 BBS2 DNAH1 GDPD3 ZBTB41 PPP4C KCTD2 ECI1 TAF6 RBM14 MINDY3 LNX1 BMPR1A VPS26B CAST RINT1
SLX1B ASF1A GFUS FOXF1 ASB1 ACTR3C CYBRD1 EFNB1 NUDT8 ATP4A MESD PLPBP MCM5 EMC8 NEMP1 TANC2 DOCK11 TLR3 RAB29 INPP5F FBXL3 RSBN1L GSR L2HGDH MTA3
CAB39L ESM1 ECD POLE4 RPS25 EMCN CACHD1 CLMN DAB2 SESN1 PPARG MEF2A KDR HSPA8 MRPL28 EPHA1 SLC30A7 PPARD HNRNPR RNF13 ENPEP RALGDS GAR1 CEP97 ASNSD1
NLRX1 AFF4 QTMAN COMT VGLL4 DCPS AKAP12 MYO9A CCZ1 GTF3C1 ZNF91 CCND3 CWC22 EMSY HUWE1 SNRNP48 MAGEA11 CEP250 RBX1 LRFN1 SLC3A2 EPG5 CLDN6 FGGY FLT4
NAF1 TMUB2 ENO2 CCNH CCSER2 PUM2 CA4 NCAPG PALB2 SSX1 SHPK PALLD B4DF76_HUMAN SIRT7 MAPK6 CSTF3 ARHGAP27 HSPA12B MFAP3 GLIPR2 RNF135 CETN2 SART1 GH2 C1QTNF6
PDPR PHLDB2 FCHO2 DHRS12 PSG1 HAVCR2 PLEC COMMD10 UBQLN2 STK17B CCKBR SEMA4A SNF8 ABCG2 SNRNP200 ATP1A1 IL17RA ATG4C RPL26 PTGIR HGSNAT PSD4 RAB6A NET1 DLL4
NKD1 CSTB PTAFR EPX HBS1L ATG10 ITGB6 NCK2 TGFB3 TMEM40 GLMP METAP2 RHOQ PAX5 PNN DYNLRB1 PLEKHH1 MAN1A2 SUMF2 HDDC2 ZNF462 CIAPIN1 MTERF2 CD69 AK3
GOLGA3 TMEM140 FUCA2 PRPF8 CAND2 PHACTR2 BRD9 CDCA7 UBE3C USP2 ILKAP C1QBP MT-ATP8 RAB17 CMKLR2 HOXB3 FANCD2 TNFRSF11B SLC19A2 LPL DEPDC1 CSNK1G3 TRIM28 CD34 HIF3A
FNDC3B MS4A8 RBM26 ITSN1 STEAP3 RIPOR1 POLD3 GH1 ST3GAL6 GAGE2D ARF3 EIF4EBP1 ACSS1 ARFGAP3 G2E3 RFK CDCA8 UNC50 PTP4A2 ZNF530 STRA13 DENND5A MEOX2 OSGEP RADIL
UBE2M RBPJ TYW1 CCAR2 PTGES2 GALNT11 MAP2K5 THOC5 SETD3 GATA3 PJA2 NHLRC3 TAPBPL AP2M1 ZNF7 MLLT10 HACE1 PGAP1 QRICH1 SLC31A2 PPIL3 SEMA3F GTF2IRD2 VWA2 ZSCAN32
CELF4 MGAT2 TRHR KDM3A IGFBP5 CDC73 CD109 RAB14 HNRNPM MRPL42 ACTR3B CYREN RPL9 HSD17B12 CTSA PDCL CHTOP SPIN2B PDE4D MMRN2 SFXN4 ELOA ADAMTSL4 CENPC ANKRD26
AKAP19 POGZ BRAF USP42 TP53BP1 UBE2B FPGT-TNNI3K SLC16A10 EGFR CCPG1 TCOF1 STX11 WWP2 PSMC5 ZMYND8 PCCA NCSTN MAF ANTXR2 GPN1 APOL5 PPTC7 CALML4 CSF3R RAG2
KRT19 MACROH2A1 POLDIP3 COTL1 EMC4 CALHM4 SSR1 CCDC80 PTK2 AADACL3 NOD1 ARB2A HSPBAP1 CASS4 TSC2 TMPO UBASH3B MYORG TMBIM1 TNFAIP8 POMP PSMB1 SRSF1 ABCB9 ARRDC3
ATOH8 ABHD8 XCL2 PSMD4 CFL1 TGIF1 PDGFRA GMPPA FARP2 TMED4 MAPK7 DKFZP686D09174.1-001 KCTD21 NRK USP21 EBAG9 PRKG1 HAND2 FNTB ACER2 RHOBTB1 IGFBP1 LAMC2 H1-1 CCL13
RAB8B PHYKPL PCDH12 EIF4ENIF1 ZNF268 NPHP1 ANKHD1 AHR ACER3 U2AF1 H2AX RNF170 SDR9C7 PPP1R13L TRA2B BLOC1S6 PHLPP2 NEBL SLC26A11 USP14 QSOX1 DCD COPZ1 FSD1 UTP4
TIPRL EPS8 CSGALNACT1 GSTA3 MANEA ABCB8 SEPHS1 MOS FYTTD1 NSMCE4A TPI1 OBI1 IFI6 VPS39 TMEM154 NASP C6orf89 RPL30 SF3B2 KIF15 TMTC2 PPRC1 PIDD1 DGCR2 GCM1
EZR RBM14-RBM4 TMED5 NNAT TPT1 INTS5 EMB LRP8 SLC67A1 MR1 NDUFAF1 MCL1 KCNIP2 KIT RECQL MFAP4 DNAJB1 TACR3 GM2A JMJD6 ENDOU TRIM58 ZFPM1 KNOP1 NRXN3
COPS3 CDCP1 ZNF529 JAG1 RADX ING5 CYP19A1 MFSD2B AMOT ARHGEF1 SEC31A DHPS SLC52A1 CMTM3 NUDT4 POP7 PGRMC1 MT-CO1 MAPK11 OTOF AZI2 CGA SAE1 MYO19 WWC1
CD36 NECAP2 SF3B5 PI4K2B DNAJB11 TSC1 SERINC5 SLC25A46 CCN2 RNF44 HOXB6 XAF1 PSMC2 RBM7 H4C14 KLF7 HIGD1B PLBD1 PNKD ECHDC3 UQCC4 SAMHD1 RAB11FIP1 FGD5 NDUFA10
ASMTL UBXN1 HEATR1 GNB2 ARGLU1 ZNF22 NECTIN4 ARHGAP17 COPE ZC3H15 POLR2K SDE2 IFT57 INSIG1 HSPA4 IMPDH2 ELSPBP1 USP24 RIPK1 RBM22 PLPPR3 ANKRD9 PLEKHA7 TRIM16 PDIA6
ATAD5 PTBP1 P2RY2 RELL2 C14orf93 OCM2 TMT1A WBP2 GSKIP PTPA RNASE1 TRPC6 H4C9 DSTYK KAT8 CLASP2 TXNRD2 DROSHA PABPC4L GPX1 SLTM UBAP2L CTCF FNTA AAGAB
LAP3 APPL1 FNBP1 SLC39A1 CREB3L1 UBE2K STAP2 PTCD1 CES1 COBLL1 FANCI TFEC GLTP KCNE5 TGM1 CHID1 ATRIP CDC5L ATAD1 CSHL1 RTN4 TACC2 LSG1 KDM4D FCGR2B
CYB561A3 AP3S1 RFT1 SLC25A24 INA PPP2R1A DOCK7 TXNDC17 SYNM ATP6V0E2 EIF3G MAP1A DFFA ZNF830 ARAF CRYBG1 KDELR2 POU1F1 METTL18 RPS15A GDNF TRIM32 ZNF117 SUMF1 NPM1
MPPE1 EFEMP2 PLOD2 STOX1 KMT5B CD248 RUVBL2 UPF1 ZNF480 MAL SYDE1 CCND1 PSMD12 ODR4 MAN2B1 GPR31 RAB3GAP2 OGFOD3 TPGS1 PRELID1 ZNF114 CHFR CHRNA9 ERCC3 DOCK1
STAT1 ATG101 MRPL34 KLHDC2 DDX18 SYCP2L DPP8 PRKD3 SFSWAP SNX17 YAF2 OTUD6B MC5R PDE5A PARP6 EDEM2 PNCK TET2 MTG1 FDX1 PVR HPS1 WNT10A SLC29A3 TVP23B
ADAM15 H4C2 PGA3 SAR1B IL37 ZNF292 MRPL13 MCM2 PHF5A ADAM12 GRPEL1 ALPG VPS16 PDIA3 RAD50 PDLIM5 TRAPPC3 LDLR ZNF213 PRRT2 KIF11 APOL3 PSMD7 ARPC5L TMEM109
PDLIM1 CRYBA2 CHPT1 PLAC8 CNN3 DHRS4 ARHGAP45 PRRG3 SSR4 PRR11 PHC2 RAP1B ZBTB1 CYSLTR2 COL18A1 MOCS1 ZNF770 ST3GAL4 SLC30A2 PSMA3 ACADVL PNO1 RHPN2 YTHDF1 MED4
MAN1B1 FRMD6 GGT5 MED14 PTGFRN PSMC1 ZNF318 MAPKAP1 ECSCR KCNQ5 RNF214 THEM6 SNRNP27 BRMS1 SASH1 NSFL1C SUCLA2 COPS7A NUP88 FAM120B POLR2H IL2 ARL2 XKRX CD2BP2
PRSS36 TTC3 DYNLT3 ADRB2 MYCL GINS2 PTPN14 CNNM4 PIP4K2C ARFRP1 NR2C2AP SERBP1 FOXO1 SLC1A4 CFL2 ANKRD33 ARPP19 SEPTIN11 SLC27A2 SLC5A6 COA1 NACA DNAJB4 ANGPTL4 ARHGEF6
PXN REXO2 SBNO1 CSF1 ME2 MS4A7 SRPRB FBXW7 APH1B PPAN PRRG1 TRPS1 PLTP LMBRD1 SLC43A2 ZSCAN23 CYP4F12 PFKFB4 POLR2F ATG9A TAOK1 TWIST1 NES PPP6C ISL2
FEZF2 NCOA7 MORF4L2 HYPK SLC15A3 AMPD2 EWSR1 TGFBR3 MYCBP NONO GOLPH3L ALDH3B2 B5MC82_HUMAN CFAP410 GCNT1 SEC61B LRRC8D ABHD2 GLS AGFG2 KIF5B TMEM106B WWOX RPS23 PDXP
SIGLEC6 PTGES3 MTERF4 ZNF805 PUDP RNF19A MYOF CCZ1B UCKL1 CTDP1 ALPK1 KCNK5 MT-CYB IL36RN FSTL3 P4HA3 EME1 ARF1 ZBTB33 CCDC136 STRIP1 SRPRA KCTD14 CD300LG VIM
DDHD2 UTP25 APOL1 MFSD2A H4C16 MXD1 NAV2 TUT7 NIPAL1 SFN CGN CTSS DAZAP1 NHS MIER3 SAMD4A MT-ND2 MPHOSPH8 PPCS CNBP CCL11 CENPF ING4 RPRD1A PSMA4
ISYNA1 CRACR2B MED29 SMAD2 SRPX2 SEC23B PLAUR LBH COQ8B RNF113A THRB TMEM248 COL16A1 RNF126 EBP ADA GARS1 RIMBP2 ALG3 C6orf120 MCM6 SYS1 NEMF NUDT5 SDC2
GLP1R MAFK CALCR OR7A17 BRCA2 AKT3 ZNF629 POT1 CYB5D1 CCN3 TOPORS LAMP2 RPS26 ISY1 SLC2A11 SORBS2 CSE1L HERC1 HDHD5 YIPF3 CPVL OLFML1 RPS2 OC90 SORBS1
RAPGEF2 MOV10 FHL3 APOL2 RPS10 LEPROTL1 TEX261 TNFSF15 LRBA TLL1 CREB3L2 LRP1 YTHDF2 ZNF432 NID1 EDN3 CLNS1A NGRN COL5A3 ATIC PCYOX1 GLIS1 MSH2 FBXO34 SNX5
MAGED1 ITGB3BP GP1BA KLRD1 UNC93B1 NUCB1 NSL1 EPHX2 LIG1 POMGNT2 COL7A1 ZNF71 HOXA7 FAH LIN7C DKFZP666M039.1-201 CNOT4 ZNF24 GOLPH3 KIFC3 C9orf78 AOC1 RPS17 MBLAC2 MIA2
KANK4 SLURP1 SERPINB13 GTSE1 LRRC1 A2M WDFY2 GPATCH1 USP10 LAMP1 MYB TNFRSF25 OXGR1 SDHA SLC41A2 PSMA6 TUBB4B CLK3 TDP1 B4E0Y9_HUMAN ZNF614 NCAPH RRM2B OCM TRIM25
ELMO2 ZDHHC16 ZDHHC18 TRAM1L1 ANAPC1 NAGK GTF2H5 IQGAP1 KCNJ8 CTSB ZNF85 ZNF775 ZNF346 MARCHF7 RIMS4 CPSF7 STS POU2F3 TPBG UFM1 GPR34 CTBP2 TMIGD2 BID DOP1B
ORC4 IK PER1 NKAP CAMTA2 VCAN GPR157 ZNF839 JUP AVEN CCNJL TSC22D3 GLT8D1 SNAP47 SLC17A5 ZNF83 DNAJA2 PIP4K2A FPGS CD274 TAF9 DERL3 MBTPS1 FBXO5 PLK3
SRSF3 WT1 TGIF2 MAP2K6 CNPY4 ALDH7A1 ZNF358 LDHA SPRR1B SLC19A3 RASA1 NUDT21 ILRUN BCAM NDST1 MIB1 IGFBP4 DARS1 TP63 CLC ZNF765 TRMT13 CNOT1 SRP54 PSMD2
DPP3 PSMB7 DNAJC1 HTRA1 YIF1B DCK CCNB3 S1PR3 RBFA TADA1 NSUN2 TERT ARL8A ROCK1 SLC1A1 CYB5R3 TMEM45B SSU72 RPS3 HTRA4 H4C6 SSUH2 PKP2 POU4F1 IRX4
OSBP MAGEL2 H4C5 GRHL1 SAP30BP PTPRG UBR1 KCTD3 FIP1L1 PIR ATRAID LGALS14 SUFU B3GNT3 GRHL2 AGTR2 NLGN1 CFLAR KLF10 ZGPAT STARD9 PPP1CB ZNF281 ORC2 CLPTM1L
CYP4B1 ATP1B3 BUB3 CDH1 EDA2R ZNRD2 TIMM17B NUP214 DCAF10 FCGRT CEP128 IWS1 STAG1 LPCAT4 RPS5 EIF4EBP2 PLAC9 PDLIM7 ADD2 EPM2AIP1 H1-0 RPS15 MYC EPN3 MRFAP1L1
PRXL2A TMLHE QPRT SLC12A6 BAIAP2L1 UTP15 MYL9 ARIH2 NF1 FRS2 DENND2A XPO1 MOB1A RPS20 DDX6 PITX2 HP1BP3 PSMA1 TUBA1C MAFF DENND2D SRPX LOXL1 AFF1 DAG1
AASDHPPT HIF1A MED17 AP5S1 GJB1 SMOC2 CCDC93 CSH2 SEMA7A TRIML1 PSMB4 ST3GAL3 KISS1 C1QL1 TRMT61B ADNP2 STYX EFHD1 ZNF549 TMEM128 PIN1 DIDO1 TLR4 JHY RSL1D1
PLPP7 IPO4 COL4A2 CALR CDC14A CFAP298 TUT4 GAN EHBP1 ADHFE1 SCOC PSMC6 POGLUT1 PARN PI4KA FTSJ3 RASSF9 OXSM EGFL6 KDSR RNF181 MT-ATP6 CRTAP NFX1 PRMT6
ESRRG CANX POLE3 CLEC1A POLR1E FUBP3 PPM1F RRM2 ADSL SPRTN HBG2 FECH NAPA ENSA DLX3 ATP11C CKAP4 CYP11A1 SLC44A2 CRTC1 SDCCAG8 ATP1A2 SMAD4 ENPP1 HLA-G
ACTB TLR8 ABRAXAS2 RANBP9 MAVS HS3ST3B1 PGM3 OXSR1 OPHN1 CLPP TMEM176B PIGG C11orf68 PARD6G ECHS1 ACOX1 THAP4 RPL7A MNAT1 CASP4 R3HCC1L RBM15 SUDS3 DDX41 GNA12
SPX MYL12A MIGA2 TCAF1 RNF111 CYB5B SMU1 SAMM50 EIF2S1 MOSPD1 TRERF1 SLC12A4 SEL1L3 DPM1 AUNIP LGALSL PPP2R3B TM7SF3 SP100 HMGXB3 ANXA2 MAD1L1 ODF2L RBM6 TLE2
PSMD8 EFCC1 APOL4 LTBP4 SHB NT5C3A MMP11 PTPN3 SERF2 TMEM33 TBL1XR1 PRG2 RAD51 SCML2 TXNRD1 EFL1 VPS54 NOG GAPVD1 STARD7 CCN1 CNN1 LNPEP USP47 HM13
ACP5 POLE CGNL1 JAM2 PODNL1 RSF1 MRC1 FLAD1 PPP6R3 CRH MMS22L PARP2 ELK3 NHP2 GRAMD1C BMP1 CREM MKNK1 PICALM ECI2 GPX3 RBM34 AURKC EXPH5 UBR5
ACTN4 PRDM10 GALNS PAPPA-AS1 KRT8 ZZZ3 NOL10 BUB1 ANKRD17 DDX52 SKIL KRI1 SIL1 SOAT1 AKAP11 BCAT2 CPNE8 GSK3B NOX3 EBF2 MPP1 ACOT4 ARMCX4 SLFN5 GUCA2B
ZKSCAN3 SRCAP DMAP1 SYNJ2BP DET1 UTP3 METTL13 UBN2 GRB2 TMEM11 PLIN2 SLC16A4 PLRG1 FLI1 SELE PCID2 ZNF823 COL4A1 TLL2 DHX15 SACK1H S1PR1 SMAD7 COL2A1 CYFIP1
RPS6 KMT2E CHAT GDAP2 FAM20A ALAD FOLR2 NTHL1 INSR C14orf180 MARCKSL1 TRIM56 KRT23 TMEM177 YAP1 CAMKK2 SLC19A1 ENOX1 NOB1 HERC5 TAGLN2 CTSC GLB1 PKN2 SAP30L
RCN2 HYCC1 IRAG1 STRADB ZFP42 CPM RELL1 NCOA5 QKI BMF FOXRED1 SORBS3 TXLNG EIF3C ACVR1B NRSN2 MIDN ADRB1 ITGA5 CLN3 RBL2 CC2D1B GPR20 P2RY11 SYTL5
AMPQ_HUMAN EYA3 IL10RA NTRK1 CHMP6 SOCS5 CCDC22 PTGER3 SSBP1 PSMC4 ECE1 STX4 LACTB TNFRSF8 NKD2 CEP290 TMEM14B CAPN1 NOSIP ACTL6A CTTN PLA2R1 CNOT2 SERTAD3 CDK11B
JMJD1C MYEF2 TINAGL1 IRF1 CCR7 HK2 RPS29 NCAPH2 LMNB1 ALCAM NMRK1 ARMH4 ATP2B4 RBM12 HDAC6 GIMAP6 NIPA2 SSB TBCB NAGA FBXO33 GJB3 FGF8 SULT1A1 HNRNPH3
SERPINA1 SNX1 RIMS3 ACKR2 TLE5 PCOLCE ZNF559 SEC13 CCDC120 COPG1 GUCA2A IL1RAP LRIG1 RPL32 VGF POGK CPLANE1 FIBP ZNF703 PLGRKT ZNF3 SLC22A11 EMC1 DHCR24 COPS4
RNF31 TMEM100 LMAN1 CDS1 ACTR1B CPNE2 NFKBIZ PKN1 ODAPH PEX19 CNN2 DEPP1 CCNB1IP1 FBXO9 KLF5 ZCWPW1 ZBTB10 SDC4 CDC23 FOXB1 ICE2 EHMT1 IGFBP2 GBP1 FKBP2
CCDC184 PSG6 TERF2IP SLC35F6 NUP133 EPS15 PHF6 DUS4L CLINT1 LRPAP1 GLMN ZNF692 GINS4 OPRK1 POLR1G DHX9 LARP1 PGM2L1 A8K0M9_HUMAN FABP5 RIC8A P2RX2 EXOC3L2 TWF1 SUSD6
SYT8 HMGN4 EEF1G TMEFF2 PAGR1 TLCD1 VPS53 ZNF513 RGMB PSMB6 ATF7IP CDKN1C PSMD13 SFTPD PYGL BBS12 MRTFA UQCC3 CCP110 NCAPD3 MORF4L1 GPAA1 FGF2 ANTXR1 RBM41
PHF10 MREG EIF1AX URB1 CLDN14 AK2 PEPD KDF1 FASTKD3 SPICE1 SHISA5 DIRAS3 WNT4 ERGIC3 PPDPF GIGYF1 WIPI1 PPIH MASTL DDB1 ZNF420 RTKN2 USP34 IFNA2 SLC39A8
PRKRA ANXA8L1 TM2D3 GMPR2 IFI30 AGTPBP1 GATA2 TMEM205 LRRC8E KIAA0586 AFF2 BCL7A NDE1 PLAT SH3BGRL2 PGC CEP170 PEX14 TOLLIP QARS TSPO ANGPTL1 MAEL WDR75 EVI5L
RPS11 FPR3 MMP26 PTPRB ENKD1 UQCRH DPP9 SPATS2L SERPINE1 NPFFR2 PAICS PIGU SPAG9 OGFOD1 NELFA ARID5B TRPC3 ASTE1 TMEM45A SCN3A ELF1 WWC2 FGF22 C5AR2 ENTPD1
TMPRSS13 BTN2A1 BCL2A1 YIF1A DLAT CMBL PSMD11 PTGS2 LUC7L SPARC VPS13D H4C15 ABI3BP H3BML4_HUMAN FOXK2 MYADML2 MYH14 PRKAR2A MIA CCN4 ATG4B CYP4V2 MORC4 MCOLN1 NFIL3
OSBPL6 EDC4 CASK MBP ERI2 FLRT3 RBM10 FAABTP CAT SVIL ABCA12 SNX4 SUGP2 SERGEF PSMC3 RPS24 DNAJA3 SLC20A2 ADAM9 MLH1 EEF1A1 SALL2 DUSP18 TMBIM6 ETS2
EDC3 USP53 IMP3 KAT7 RNASEL SNX18 PAK2 UBA1 SLC66A3 MSH6 ZNF256 GABARAPL1 THUMPD3 KIFAP3 ZFC3H1 MT-ND6 SPATA6 ZNF556 JKAMP PRMT7 ATP13A3 ZNF160 H4C12 HAP1 ALS2CL
LPAR3 ZFAT BAIAP2 PSMD10 ZBTB18 MEN1 TMED3 E2F5 PTPN11 IER3 PI3 HNRNPLL APOL6 TCEA1 GBGT1 TMUB1 ZKSCAN1 HNRNPAB RPS4X TTC21B PDF BCL2L11 SLC7A5 LILRB4 PTGR2
SNX13 IRF6 CCNB1 TACC1 DLX2 KLHL22 TBX2 CSTF2 SLC2A4RG CDC42EP1 GALC ATG16L1 HOXB2 TMEM88 TCP11L1 LUM SLC7A1 KMT2A NOL11 IARS2 DCP2 CDCA3 EEF1B2 KMT2C PUS3
TXNDC11 IGHMBP2 PEG3 LIN28A CHST3 UBE3A GRPEL2 TRIM11 ITGAE CNTRL PPP2R5C PLCB2 THTPA FSTL1 PRSS8 ARL5A IFRD2 DBF4 COL15A1 AGAP1 TECPR1 GCNT2 STT3B TCF7L2 MRPL52
RAPGEF1 SUPT4H1 OXLD1 SACM1L FLVCR2 EIF4A1 SEC61A1 MID1IP1 GLYR1 EYA1 CERCAM EPHX3 NIPAL3 ORC3 PIK3R1 CFDP1 TRMT6 FKBP1A DBNDD2 TNFRSF12A FLT1 BCKDK NOX4 VPS8 FHL2
IGBP1 NHERF1 RNPEP DDX28 TMBIM4 PSMA2 ACTG1 PAIP1 IFT74 DNAJC10 SLC29A2 CDK13 MT-ND4L UXT AHDC1 NDRG3 VCAM1 NT5C2 CLXN CEBPD GAK EXT1 GTF3C4 TLR6 USB1
TNIK ACD ACOT9 LIMK2 UNKL SCN1B ADCYAP1R1 NT5DC3 DHX58 TNNI3K TANK ELP5 UBN1 GDF15 SACK1D APLP2 CEP63 KANSL1 MPC1 HSPA4L USP39 ZNF184 G3BP1 RHOJ ARL6IP1
AKT2 ACSL3 SLC13A3 PLSCR1 NUCKS1 MAP3K3 SPSB2 PRR13 RHBDF1 RNASE6 CEP72 ERVW-1 BLOC1S4 OTOGL CBR3 CCSAP ZC3H8 NUP58 SERPINB9 TPM1 SPAG5 RIOK2 GIMAP5 SPINT3 CEND1
ZNF350 PTRH1 HERPUD2 TFRC TMEM182 PLEKHA5 PHOX2A KCNJ6 POP1 LAMTOR2 SNAP23 SLC35E3 G3BP2 NOSTRIN PRDM16 LOXL4 PLCL2 MMP14 WIPF2 ACSL4 ENG MATN4 DUSP12 SULT1A4 KCNMA1
MRRF NOS3 TRMT10B SLC11A2 UBA3 CBR1 AGPAT5 RSAD1 HIGD1A TMEM242 USP4 RNF167 SNRNP70 KAT14 SH3BP4 CAPN6 MPV17L2 FAXDC2 KRTAP26-1 KDM7A ZBTB21 GSTZ1 PRELID3B UEVLD SENP5
PKHD1 CLEC4M CBR4 ERGIC2 RPS6KA3 DMD NDUFS2 INTS3 PEBP1 MMP15 ACP3 MASP1 ARHGEF17 TPCN1 ARID3A ARID1A ZNF415 DTNBP1 SDSL CCNE1 DNMT3L EXOSC10 FANCA ARF4 INMT
PSMA5 SMPDL3A FRAS1 SCO1 ZSWIM8 MMP16 EPS8L2 RPA1 ZNF691 PREX2 GPRC5C WASHC3 MBD5 SARDH L3MBTL2 KLHL25 ELOB PCMTD1 CD19 MINDY1 ZNF740 PUM1 TRMU LSM14A PHPT1
DDX31 SEC16B NARF ZBTB8A MTO1 HERC6 AIF1L THOP1 CERS4 ANK3 EXOC2 ZXDA NOP9 FBXO31 DYNC1H1 SLC4A1AP PPP1CA CNTLN DEFB4B CAPG RHOT1 PSG11 LAMB4 NDUFAF7 PPP1R16A
RBFOX2 NEK6 MIS18BP1 SLITRK6 ENOSF1 RHCG ITSN2 SCARA3 RNF19B KCNH1 Q2LD45_HUMAN STRBP TMEM161B SLC6A15 URM1 HMGB2 LCMT1 SAYSD1 ABR PDCD6 TMEM80 RAP2B THOC2 NECAB3 ADAR
TRIML2 CCT5 NR1H2 SERAC1 MIGA1 FCGR3B TIMP2 PGAP2 TMEM178A NR1H3 CAMSAP1 FKBP5 POLE2 RPS13 SKP2 GORASP1 RBM23 NUMB VPS72 FAM50A HSP90AB1 SLC36A1 LTK POLI RHOT2
PLA2G4F FIBIN TMEM117 XPC LRRC41 TRIM2 UCP2 HNRNPUL1 PACS1 TMEM43 HELB LYPLAL1 MVD ACOT2 GGT1 KANSL3 MYL6 POLL RPS3A ATP5F1B TCEAL3 ZC3H11A ABCB7 UNG DYNLT4
SNAPC3 GNMT KLF6 SUSD4 RBBP8NL PCSK6 GPS1 PRR16 THBS1 ST6GAL1 ACBD4 SLC25A5 ILF2 GNGT1 DNAJC7 LAS1L SRRT ARHGEF15 JUNB NPC1 RUVBL1 DAPK1 MDH1 B3GALT1 CERS2
LIPA ENTPD6 ZNF444 XRCC3 RASSF7 SCAF8 PWWP2B ABI1 BPTF ZNF565 CLSPN ABHD17A TSPAN14 UBXN2A ITPA ZNF8 PRRC2C FZD10 KAT6A MME CENPT CAVIN1 TSG101 SQSTM1 ABCB6
ZNF76 UBE2J2 ATG7 EHD4 EXTL3 IFT43 SINHCAF CDC42 MYH10 CIRBP KCND1 AGGF1 FAM76B INO80E TRIM62 SLC27A1 RAD1 JPT1 FOLR1 KMT2D WRAP53 ACSF3 ATF5 TUFT1 RALBP1
MRPS35 ALG10 HOXB9 BMP7 PRPSAP2 ZYG11B PPHLN1 SEPTIN6 RPL8 TXLNA EIF3K RDH11 LGMN WASHC4 CARD19 DEPDC5 PLXNA2 CHCHD1 RBPMS MLL4_HUMAN EYA2 FUCA1 MFF EIF2A COX7A2L
YPEL1 SH3PXD2A ITPKC MPHOSPH10 CYTH3 WFDC1 KIF22 RND3 SCRN2 MGMT RPAIN CEBPB PIGH WDR72 PPM1G SMARCB1 WDR70 MAOA ASIC3 SEM1 PSME4 RNF146 EIF4G1 CHSY3 NUDT14
PTPRD RPLP1 ARHGEF5 ZNF383 SGCD THRAP3 CDON EIF6 PCCB PALM3 BIRC7 ADGRG1 DPH7 PDLIM2 HAUS8 ZDHHC13 LIFR SPEN PSMA7 NANOGP1 TMEM86A NXF1 PLSCR3 GGTLC2 SLC39A9
HSP90AA1 ANXA4 SLC7A11 TRAF3IP2 CSRP2 TMEM87A ZNF264 MT1X ZCCHC8 GUCY1A1 RPL10 GPD1L GUCY2C MCOLN3 KIAA0319L PUS10 MUC15 UPP1 GORAB LIMD2 SLC8A1 TRPV6 MRGPRF TYMP TMEM144
ADGRE5 TRIM45 STMN1 KCNN4 ADGRE1 RRAD VPS33B ERBB3 S100A11 NTAQ1 CTNND1 MUC5B AIMP2 NXT1 ESR1 ADAMTS9 HNRNPD FAM162A NUDT15 HTR7 OCLN TENM4 BATF2 ALG6 COL23A1
COLEC10 TBK1 POLR2J2 ZNF625 TPR NGLY1 NDUFA13 SCNN1G BEX4 SLC52A2 EPYC NCOA1 CXXC5 SLC35C1 LYPD3 AMELY GULP1 TMEM39B CLCN2 IL36B PITRM1 RAB3GAP1 TTC1 ZNF205 CGGBP1
TRIM34 DYSF FCRLB ABCA9 PSME1 ZNF608 MED13L TCEA2 PTK7 PLCXD1 H0YNI0_HUMAN SPG7 LUC7L3 H3BN98_HUMAN WDR1 RXFP1 USP28 KIF1B MTX1 DUS3L GIGYF2 PHLDA2 PTRH2 VIRMA PSMB2
ANXA5 BMP4 TACO1 COQ10B TACR1 SSBP2 DIO2 RPS19 GAL3ST4 ARPC4 S100A6 MBIP NAPRT EMP1 FEM1B CEBPA SRSF6 YBX3 SCAF11 METAP1 RAI14 KLHL27 CGB5 CIAO2B SRSF7
UNC119B PMM2 RARG MS4A4A CPQ KRT83 SLC9A6 SUPT6H MAP4 KIF20B MAGT1 TAF1A TOP2B ATG5 CYP1A1 ABHD13 BMAL2 MT-ND5 SP6 SCAP UBE2W HMGCS1 RIPPLY3 SPRYD4 MPI
PSME2 DCAF13 SCARF1 XPA RAB34 HMOX2 RAB5A USP48 MANSC1 CALM2 TGFBR1 RBM33 KCNMB2 FBXW5 RAB12 FRAT2 KARS1 HAAO EPCAM PDS5B BRAT1 PLXNA3 CSNK1E ZC3H13 PARP1
INSL4 PLCB1 RGS19 DNAJB14 BAG3 VIT SMAD3 EVA1A PSG9 ABTB2 E7EVK2_HUMAN FKBP4 HDLBP LRIF1 CDYL RUFY3 OLAH SH3GLB1 STRAP WDR41 UFSP2 ILF3 CLIC5 FAM174B UBXN7
RNF149 GMPPB EML2 DDC NBEAL2 ZNF382 TMED7 ZSCAN22 PAPPA2 LIMS2 PLEKHF1 KIR2DL3 CAPZA1 DQX1 SWSAP1 NAB2 MBNL3 SLC6A4 MSN NSD3 TNFAIP2 ERLEC1 STARD8 SHCBP1 SCFD1
ADI1 PRPF18 CRYZ IL22RA2 MFSD8 HNRNPF RPS21 ARHGAP12 LYPD5 TOPBP1 GREB1L BRWD1 PTPN1 LRRC32 CSH1 CLN5 CHCHD7 ALKBH7 PAPOLA ALDH4A1 ADGRG6 SPRY4 CEP85 TRPM7 KHSRP
GAPDH USF1 PRKD1 SPIN1 TMEM132A HPGDS MLST8 HOXB8 IPO13 GAA CYRIA XRCC6 TFR2 LGR5 RPTOR BCO2 GJA4 CORO2A RNF216 ZNF521 TAF10 GOLGA5 POLR2J3 KAT5 SCIN
SCD ARL4A USP46 USP25 ERRFI1 TMEM14C SLC25A36 HAPLN1 HBG1 GNLY ACP1 TEX22 MICAL1 FADD MAD2L2 ZNF430 PSMD6 SMAD1 CDK7 PAQR8 SLC39A3 DYNC2H1 HTR1D ADRA1D ID1
RAB15 SDR39U1 ATG2B FBLN5 PAMR1 GALK2 FBN1 EIF4E TBXA2R PRPF38A COL6A2 ANKRD46 VGLL1 ACBD3 RAB7A TAOK3 DIO3 ITCH ACVRL1 KLHL5 GSTO1 PCDHB11 ABCF3 MTAP BACH1
MYO1A TYMS TBC1D23 TUBD1 RBCK1 PRPF40A FGFR1 ATM PSAT1 RBM5 DNAJC13 PRKDC NIFK DDX54 CDK4 PDPK1 SH3RF1 DNAH7 TAF1C ZNF682 SLC38A9 ACAD8 GHR CSNK1A1 TENT4B
EDN1 COG3 ATP6V0E1 HGS LOXL2 NPHP3 ORC6 CHAMP1 BAALC TTLL4 SOD1 ST3GAL5 ATRX RPS12 ACVR1 SNX12 GIMAP4 REEP3 TCF12 DNAJC4 UBB NHERF2 TUFM RAD54B CRAT
ZNF668 BRD4 KLF4 SDC1 HEMK1 ACTR6 CHD4 ITGB1 VSIG4 KANSL2 SMARCAD1 MAP2K7 FZD6 PCNX2 TIPIN ZBTB6 PCMTD2 ZDBF2 LAD1 TGM2 COL1A2 SOX13 TSPAN9 XPO5 HRH1
CHTF8 BOD1L1 RIPOR2 PPFIA1 ZNF655 CD63 FRMD3 STIM1 AP1S1 RIPK4 IKBKG AFDN BCL11A KHDC3L UBE2D2 GP1BB RPN2 CFD APRG1 GPR137 PCK2 COL6A3 MYPN SHTN1 FCGR3A
DDX17 PTPN6 PZP WNT2 ZBTB2 PRPF39 SMN1 RPL22 MED1 TAF15 LATS1 DNPEP CDC37 ASAP2 TNS4 CLP1 FREM1 TBC1D3F ITGB3 KANK2 DEPDC1B ZFYVE26 HPSE PLS3 ECHDC2
WNT16 TMEM150A SSBP3 PTBP3 ZBTB17 WASH6P PHF8 COL4A5 DENND4C CLCN7 CHMP1A ARHGEF39 UBE2I RBBP6 THOC3 APOBR MAEA NUSAP1 RALGPS2 ZKSCAN4 FJX1 MAFB TDRD3 HS3ST5 OGFR
SNRPD1 ADSS1 CDK16 TIMM13 NLGN4Y SP140L MCM10 DNAJC11 CAPN2 PAK4 SUSD1 CYP7A1 WWTR1 TNFRSF1A UQCRC1 RAF1 MNX1 CCAR1 QRSL1 AP1M2 HS2ST1 MECOM TOR1AIP1 PSME3 TSLIG2
SBF2 SLC6A6 PTGDR2 ZNF621 KIF2C C1QTNF3 ZNF772 CTBP1 P2RX1 LSR TAF11 MYNN PAPOLG ZNF638 EDNRA WNT5A NFATC3 EPN2 NGDN IDO1 WNT6 TBC1D10B ZNF746 ADRB3 COL5A2
WIPI2 CEP20 ARMC6 POLR2J HNRNPDL DHX38 VCP HNRNPU CALHM5 Q86TU3_HUMAN RCAN3 BNIPL FRS3 ATE1 MED6 SLC68A1 WDR33 XCL1 MT-ND1 FYN PDE4DIP ADRM1 AKAP9 FBXO27 UCHL5
PLEKHA8 SAV1 DHDDS NLRP4 ARHGAP26 MID1 KIF26B CNOT7 NAA40 ZNF280C CSRNP3 ZMYND11 GPC3 RPS4Y1 MEIS1 MSX1 OSMR XRN1 GXYLT1 SUCLG2 GGA1 TDP2 AKR1B1 ZNF544 ZBTB14
LARP6 CSF1R ACTN1 ARHGEF12 CSRP1 GPBAR1 CREB1 FAP NCBP2 CHD3 ACYP1 AGTR1 GPATCH2 RNH1 RPL14 TIGD5 EFCAB14 PNISR AKAP8L PGA5 TAPT1 WDR55 PTN PSMD1 ABL2
PBK TTLL12 TNFSF13B H4C4 AKTIP ATP13A2 NACA2 TPD52L2 EIF4G3 IQGAP3 LYPLA2 FAM3B SMARCA2 B3GNT2 GPER1 RAB18 RPS14 HYAL2 ILK CUL5 ATAD3B ACE NCBP1 TBC1D19 MSANTD4
EPOR PTPRC LGALS13 CENPN TPP1 NECTIN3 KHNYN NDN ARSB FAR2 PMEL PPP6R2 SLC35D2 ADNP CHST2 UBP1 COL14A1 MYH9 DAAM1 ACOT7 SCNN1A ENAH RNF25 SETX POGLUT3
TPM4 EIF3E ZSCAN4 PDE12 IL1R1 CD46 MEAF6 CTNS PJA1 CDK2 ZNF514 TNFSF18 F5 GPR183 PCNA ZNF585B COL6A1 NLE1 SMAD6 IDH1 INPP5A ANGPT2 PFKP NSUN4 FLYWCH1
AHCYL1 ALG13 SEC16A EPC1 AMFR INTS6 SRSF2 ZNF573 USP36 BAZ2A SIDT2 ARHGEF3 EMD HOOK1 PAIP2 BCHE DEDD CAND1 CWF19L1 NID2 MEAK7 CCNL2 CNOT12 UBQLN4 UCHL3
PIGT ATOSB PTPN9 FOXN2 ABHD10 HSD17B1 P2RY1 CYRIB HSH2D RIF1 SMARCA4 CDC34 SPPL2A LHX2 CLEC2D TELO2 HS6ST2 MNT DEFB4A DLX1 GRAMD2B YWHAE COL3A1 CEP135 MECR
PRRG4 DHX30 CLDN7 GALNT10 DCLRE1C AGO1 MSI2 SNRPG CCDC47 ZNF19 UBC FTL POLR2C CDC42EP2 DPCD MYL12B BCKDHB PHKG2 ERMARD ZNF551 CHST1 DDB2 GMEB1 FAM220A ZC3H14
PSG5 SP7 UBE2Q2 NPEPL1 SULT1A3 DRC9 MEX3D AFAP1L2 RUSC1 UBE2N NSMF NMUR2 LTV1 BZW2 MUC5AC COMMD8 SLC38A1 ATP6V0A2 MAP1B MYLK ABI3 TTC8 GFM1 ARMC1 FBLIM1
LARP4B MCMBP DRAM1

Term: embryonic structure
An anatomical structure that exists only before the organism is fully formed. In mammals, for example, a structure that exists only prior to the birth of the organism. This structure may be normal or abnormal.
Identifier: BTO:0000174
Parent terms: is a organism form; is a whole body
Child terms with annotated genes: embryo (1104); fetus (3103); primordium (9)
